# Hnrnpu (heterogeneous nuclear ribonucleoprotein U) (part 2 of 2)

Organism: Mus musculus
Source: TFLink, small- and large-scale evidence

Targets, continued:
Mrps18b, Mrps18c, Mrps2, Mrps21, Mrps22, Mrps23, Mrps26, Mrps27, Mrps30, Mrps31, Mrps33, Mrps5, Mrps9, Mrrf, Mrtfa, Mrto4, Msantd2, Msh2, Msh3, Msl1, Msl2, Msmo1, Msn, Msrb2, Msrb3,
Mta3, Mtarc2, Mtcl1, Mtcp1, Mterf3, Mterf4, Mtf2, Mtfr1l, Mtfr2, Mtg1, Mthfd2l, Mthfsd, Mtif2, Mtif3, Mtln, Mtmr10, Mtmr14, Mtmr4, Mtmr6, Mtmr9, Mtnr1a, Mtres1, Mttp, Mtx2, Muc1,
Mxd3, Mxi1, Mybbp1a, Myc, Mycl, Myef2, Myh9, Myl12a, Myl12b, Myl6, Myl6b, Mylk, Mynn, Myo1b, Myo1c, Myo1d, Myo1h, Myrf, Myzap, N4bp2l1, N4bp3, Naa16, Naa20, Naa30, Naa38,
Naa60, Naaa, Nab1, Nab2, Nabp1, Nabp2, Nacc2, Nadk, Nadk2, Naf1, Naga, Naglu, Nap1l4, Napa, Napepld, Napg, Naprt, Narf, Nars2, Nat8f1, Nav1, Nav2, Nbeal1, Nbn, Nbr1,
Ncam1, Ncbp3, Ncdn, Nceh1, Nck1, Nck2, Nckap1, Nckipsd, Ncln, Ncoa2, Ncoa7, Ndc80, Nde1, Ndel1, Ndfip1, Ndfip2, Ndrg1, Ndufa10, Ndufa11, Ndufa12, Ndufab1, Ndufaf1, Ndufaf6, Ndufaf7, Ndufb2,
Ndufb3, Ndufb7, Ndufb8, Ndufb9, Ndufs2, Ndufs3, Necab2, Necap1, Necap2, Nectin1, Nectin2, Nedd4l, Neil1, Nek3, Nek4, Nek6, Nek7, Nek8, Nelfb, Nemf, Nemp1, Nemp2, Net1, Neu3, Neurl1a,
Neurl1b, Nfat5, Nfe2l2, Nfia, Nfib, Nfil3, Nfix, Nfkb2, Nfkbia, Nfkbib, Nfkbiz, Nfs1, Nfyb, Ngdn, Ngly1, Nherf1, Nhlrc3, Ninj1, Nipa2, Nipbl, Nipsnap1, Nipsnap2, Nisch, Nkain2, Nkap,
Nkapd1, Nkiras1, Nkiras2, Nkrf, Nle1, Nlgn2, Nlk, Nmbr, Nmd3, Nme1, Nme2, Nme4, Nmnat1, Nmt1, Noa1, Noazfp, Nob1, Noc2l, Noc3l, Noc4l, Nol11, Nol4l, Nol8, Nol9, Nomo1,
Nop14, Nop53, Nop58, Nos1ap, Nosip, Nox4, Noxo1, Npc1, Npepps, Nphp3, Npm3, Npnt, Nptn, Nptxr, Nr1h3, Nr2c1, Nr2c2, Nr2f2, Nr5a2, Nrarp, Nras, Nrbp1, Nrde2, Nrep, Nrip1,
Nrm, Nrp2, Nrtn, Nrxn1, Nrxn2, Nsf, Nsfl1c, Nsl1, Nsmaf, Nsmce1, Nsmce2, Nsmce3, Nsmf, Nsrp1, Nsun3, Nt5c, Nt5e, Ntaq1, Nthl1, Ntmt1, Ntn1, Nuak1, Nuak2, Nubp1, Nubp2,
Nubpl, Nucb2, Nucks1, Nucleolin, Nudc, Nudcd1, Nudt1, Nudt14, Nudt16l1, Nudt17, Nudt3, Nudt5, Nudt6, Nudt7, Nudt9, Nuf2, Nufip2, Numbl, Nup153, Nup188, Nup205, Nup35, Nup37, Nup42, Nup43,
Nup54, Nup93, Nupr2, Nusap1, Nvl, Nxf1, Nxn, Nxph3, Nxt1, Nyap1, Oas1b, Oas1c, Oaz1, Obi1, Ocel1, Ociad1, Ocrl, Odr4, Oga, Ogdh, Ogdhl, Ogfrl1, Ogg1, Ogt, Oip5,
Ola1, Opa1, Opa3, Optn, Orai3, Orc4, Orc5, Ormdl1, Osbp, Osbpl1a, Osbpl2, Osbpl5, Osbpl8, Oser1, Osgep, Osgin2, Osmr, Otub2, Otud5, Otud6b, Otud7b, Ovca2, Oxa1l, Oxld1, Oxnad1,
Oxr1, Oxsm, P2rx5, P2ry6, P4ha1, P4ha2, Pabpc1, Pabpc4, Pacc1, Pacrgl, Pacsin2, Pacsin3, Paf1, Pafah1b1, Pafah1b2, Pafah2, Pag1, Pagr1b, Paip1, Paip2, Pak2, Palld, Palm, Pam, Pan2,
Pan3, Pank1, Pank2, Pank4, Papolg, Papss1, Paqr3, Paqr4, Paqr7, Paqr8, Pard3, Pard3b, Pard6b, Parg, Park7, Parm1, Parp10, Parp11, Parp12, Parp2, Parp8, Parpbp, Parva, Pask, Patl1,
Paxbp1, Paxip1, Pbld1, Pbld2, Pbrm1, Pbx3, Pcbp2, Pcbp4, Pcca, Pcdh1, Pcdh7, Pcdh9, Pcdhgc3, Pcf11, Pcgf2, Pcid2, Pcif1, Pcmt1, Pcmtd1, Pcna, Pcnt, Pcnx1, Pcp4, Pcsk4, Pcsk6,
Pcsk7, Pdcd11, Pdcd2, Pdcd5, Pde4dip, Pde7a, Pdf, Pdgfa, Pdhx, Pdia3, Pdk1, Pdlim2, Pdlim5, Pdlim7, Pdp1, Pdrg1, Pds5a, Pdss1, Pdzd7, Pdzd8, Pdzd9, Pea15a, Pear1, Pemt, Per1,
Per2, Per3, Perp, Pex10, Pex12, Pex13, Pex3, Pex5, Pex7, Pfdn4, Pfdn5, Pfkfb2, Pfkfb3, Pfkm, Pfn1, Pgam1, Pgap1, Pgap2, Pgap4, Pgk1, Pgm1, Pgm2, Pgm2l1, Pgp, Pgrmc1,
Phactr4, Phax, Pheta2, Phf10, Phf13, Phf2, Phf21a, Phf21b, Phf23, Phf3, Phf5a, Phf7, Phip, Phka2, Phlda1, Phlda3, Phrf1, Phtf1, Phtf2, Phyh, Phykpl, Pi4k2b, Pi4ka, Pi4kb, Pias2,
Pias3, Picalm, Pidd1, Piezo1, Pigb, Pigc, Pigh, Pigl, Pigm, Pigo, Pigq, Pigt, Pigv, Pigz, Pih1d2, Pik3c2g, Pik3ca, Pik3cb, Pik3r1, Pik3r2, Pikfyve, Pim2, Pink1, Pip4k2a, Pisd,
Pithd1, Pitpna, Pitpnc1, Pitpnm1, Pja2, Pkd2, Pkdcc, Pkia, Pkig, Pkm, Pkn3, Plaa, Plagl2, Plau, Plbd2, Plcb3, Plcg1, Plch1, Plcl2, Pld1, Pld3, Plekha3, Plekha4, Plekha5, Plekha7,
Plekhb2, Plekhg2, Plekhh1, Plekhh3, Plekhm1, Plekhm3, Plekho2, Plgrkt, Plin2, Plin3, Plk1, Plod1, Plod3, Plpbp, Plpp1, Pls1, Pls3, Plscr1, Plxna2, Plxnb1, Plxnd1, Pmaip1, Pmepa1, Pmm1, Pmpcb,
Pms1, Pnkd, Pnpla2, Pnpla7, Pnrc1, Pofut1, Poglut3, Pold1, Poldip2, Poldip3, Pole, Polg, Polg2, Poli, Poln, Polq, Polr1a, Polr1b, Polr1g, Polr2a, Polr2c, Polr2g, Polr2j, Polr2m, Polr3a,
Polr3b, Polr3c, Polr3e, Polr3f, Polr3g, Polr3h, Polr3k, Pomk, Pomt2, Pon2, Pop4, Pop7, Por, Porcn, Pou2f2, Ppa2, Ppara, Ppargc1b, Ppdpf, Ppfia1, Ppfia3, Ppfibp1, Pphln1, Ppid, Ppig,
Ppil2, Ppm1d, Ppp1cc, Ppp1r10, Ppp1r12b, Ppp1r12c, Ppp1r13b, Ppp1r13l, Ppp1r14a, Ppp1r14b, Ppp1r15a, Ppp1r18, Ppp1r2, Ppp1r21, Ppp1r37, Ppp1r7, Ppp1r8, Ppp1r9b, Ppp2cb, Ppp2r1b, Ppp2r2d, Ppp2r5a, Ppp2r5d, Ppp3ca, Ppp3cc,
Ppp4r1, Ppp4r3a, Ppp6r3, Pptc7, Pqbp1, Pradc1, Prag1, Prdm1, Prdm10, Prdm15, Prdm4, Prdx1, Prdx4, Prelid1, Prep, Prickle4, Prim1, Prim2, Prkaa1, Prkab2, Prkaca, Prkacb, Prkag1, Prkag2, Prkar2a,
Prkar2b, Prkci, Prkcz, Prkdc, Prkrip1, Prmt3, Prmt5, Prmt6, Prmt7, Prmt9, Prorp, Proser1, Proser3, Prox1, Prpf18, Prpf3, Prpf31, Prpf39, Prpf4, Prpf40b, Prpf6, Prr14, Prr14l, Prr16, Prrc2a,
Prrc2b, Prrg2, Prrg4, Prss36, Prss55, Psat1, Psd3, Psen2, Psma4, Psma7, Psmb1, Psmb2, Psmb3, Psmb4, Psmb5, Psmc1, Psmc3ip, Psmc4, Psmd11, Psmd13, Psmd2, Psmd3, Psmd4, Psmd5, Psmd6,
Psmd7, Psmd8, Psmd9, Psme1, Psme3, Psme4, Psmf1, Psmg1, Psmg2, Psmg3, Psph, Pstk, Ptbp1, Ptbp2, Ptbp3, Ptcd2, Ptcd3, Ptch1, Ptdss2, Ptger1, Ptges2, Ptges3, Ptges3l, Ptgr3, Ptgs2,
Ptk2b, Ptma, Ptov1, Ptp4a2, Ptpn1, Ptpn12, Ptpn14, Ptpn18, Ptpn2, Ptpn21, Ptpn3, Ptpn7, Ptpn9, Ptpre, Ptprg, Ptprj, Ptprk, Ptprs, Ptpru, Ptrh2, Pts, Pttg1ip, Pum2, Purg, Pus10,
Pvr, Pwwp2a, Pwwp2b, Pwwp3a, Pwwp3b, Pxk, Pxmp2, Pxn, Pxylp1, Pycr3, Pygo2, Pyroxd1, Qdpr, Qki, Qng1, Qser1, Qtgal, Qtrt2, R3hcc1, Rab11a, Rab11b, Rab11fip2, Rab14, Rab18, Rab1a,
Rab23, Rab29, Rab2b, Rab30, Rab33b, Rab3ip, Rab40c, Rab43, Rab4a, Rab7, Rabepk, Rabgap1, Rabgap1l, Rabggta, Rac1, Racgap1, Rad17, Rad18, Rad23b, Rad51c, Rad54l, Rad54l2, Rad9b, Rae1, Raf1,
Rala, Ralb, Ralgps2, Raly, Ramac, Ran, Rap1gap, Rap1gds1, Rapgef1, Rapgefl1, Raph1, Rara, Rarb, Rarg, Rars1, Rasa1, Rasa2, Rasgef1a, Rasgrp2, Rassf3, Rassf5, Rassf6, Rassf8, Rb1, Rb1cc1,
Rbbp4, Rbbp5, Rbbp6, Rbfa, Rbfox3, Rbis, Rbl1, Rbl2, Rbm14, Rbm18, Rbm22, Rbm26, Rbm27, Rbm33, Rbm34, Rbm39, Rbm42, Rbm43, Rbm45, Rbm47, Rbm4b, Rbm5, Rbm6, Rbm7, Rbm8a,
Rbms1, Rbpj, Rbpjl, Rbsn, Rc3h2, Rcan1, Rcbtb1, Rcc1, Rcc2, Rccd1, Rce1, Rchy1, Rcor1, Rdh14, Rdh5, Rdm1, Recql4, Reep4, Relb, Rell2, Relt, Rere, Retreg2, Retsat, Rev1,
Rev3l, Rex1bd, Rexo1, Rexo2, Rexo4, Rfc4, Rffl, Rfk, Rft1, Rfx2, Rfx7, Rfxap, Rgl2, Rgp1, Rgs17, Rhbdd2, Rhbdf1, Rhbdf2, Rheb, Rhno1, Rhoa, Rhobtb1, Rhobtb3, Rhof, Rhog,
Rhot1, Ric1, Ric8a, Ric8b, Ring1, Rint1, Riok2, Riox1, Ripk1, Ripk4, Ripor1, Rita1, Rmc1, Rmi1, Rmnd1, Rmnd5b, Rmp64, Rnaseh2b, Rnaseh2c, Rnd2, Rnd3, Rnf11, Rnf114, Rnf115, Rnf123,
Rnf139, Rnf14, Rnf141, Rnf167, Rnf185, Rnf19a, Rnf19b, Rnf2, Rnf214, Rnf215, Rnf216, Rnf217, Rnf220, Rnf225, Rnf26, Rnf38, Rnf39, Rnf4, Rnf41, Rnf44, Rnf6, Rnf7, Rnft1, Rnls, Rnmt,
Rnpc3, Rnpepl1, Robo3, Romo1, Ropn1l, Rp9, Rpap2, Rpap3, Rpe, Rpf1, Rpf2, Rpgrip1l, Rpl10a, Rpl11, Rpl12, Rpl13a, Rpl14, Rpl15, Rpl18, Rpl21, Rpl22, Rpl22l1, Rpl23, Rpl23a, Rpl26,
Rpl27, Rpl28, Rpl29, Rpl3, Rpl35a, Rpl36, Rpl36a, Rpl37, Rpl37a, Rpl38, Rpl4, Rpl41, Rpl5, Rpl6, Rpl7l1, Rpl9, Rplp0, Rpn2, Rpp30, Rprd1a, Rps10, Rps12, Rps13, Rps14, Rps15a,
Rps16, Rps17, Rps18, Rps19, Rps19bp1, Rps20, Rps23, Rps24, Rps25, Rps27l, Rps29, Rps3, Rps5, Rps6, Rps6ka2, Rps7, Rps8, Rptor, Rpusd3, Rpusd4, Rras, Rreb1, Rrm2, Rrm2b, Rrn3,
Rrp1b, Rrp7a, Rrp8, Rsad1, Rsbn1, Rsph3b, Rsrc1, Rsrp1, Rsu1, Rtca, Rtcb, Rtel1, Rtkn2, Rtn4, Rtraf, Rttn, Rubcn, Rufy3, Rundc1, Rusc1, Rusc2, Rusf1, Ruvbl1, Rwdd1, Rwdd2b,
Rwdd3, Rxra, Rxrb, Rybp, S100a10, S100a11, Saal1, Sack1d, Sack1h, Sacm1l, Safb, Safb2, Samd14, Samd15, Samd4, Samd8, Samd9l, Samtor, Sanbr, Sap30, Sar1b, Sart3, Sash1, Sass6, Sav1,
Saxo6, Sbds, Sbk1, Sbno2, Scaf1, Scai, Scap, Scarb2, Scarf2, Scel, Scfd1, Scfd2, Scly, Scmh1, Scn1b, Scn2a, Sco1, Sco2, Scp2, Scpep1, Scrib, Scyl1, Sdad1, Sdc4, Sdcbp,
Sdhaf2, Sdhaf4, Sec13, Sec14l1, Sec16a, Sec22b, Sec22c, Sec24a, Sec24c, Sec24d, Sec31a, Secisbp2, Secisbp2l, Seh1l, Sel1l, Selenof, Selenon, Selenos, Sema3a, Sema3f, Sema4b, Sema4f, Sema6d, Senp1, Senp5,
Senp6, Sephs1, Sepsecs, Septin10, Septin11, Septin2, Septin4, Septin9, Serbp1, Serf2, Serhl, Serinc1, Serinc4, Serinc5, Serp2, Serpine1, Sertad1, Sertad2, Sertad4, Sesn1, Sesn3, Sestd1, Set, Setd1a, Setdb2,
Sez6, Sez6l2, Sf3a1, Sf3a3, Sf3b1, Sf3b2, Sf3b3, Sf3b4, Sfpq, Sfr1, Sfxn3, Sfxn5, Sgf29, Sgk1, Sgk2, Sgk3, Sgms2, Sgsh, Sgsm3, Sh2b1, Sh2b3, Sh3bgrl2, Sh3bp4, Sh3bp5, Sh3d19,
Sh3glb1, Sh3rf1, Sharpin, Shb, Shc2, Shf, Shisa4, Shisa5, Shld1, Shoc2, Shprh, Shroom3, Siae, Sidt2, Sik1, Sik2, Sik3, Sike1, Sinhcaf, Sir2l1, Siral2, Sirt1, Sirt2, Sirt3, Sirt6,
Six1, Six5, Ska3, Skap2, Ski, Skic3, Skic8, Skil, Skp1, Skp2, Slbp, Slc12a2, Slc12a6, Slc12a9, Slc16a1, Slc16a12, Slc18b1, Slc19a2, Slc1a4, Slc22a15, Slc25a11, Slc25a12, Slc25a19, Slc25a25, Slc25a26,
Slc25a28, Slc25a32, Slc25a38, Slc25a40, Slc25a43, Slc25a46, Slc25a5, Slc25a51, Slc26a11, Slc26a6, Slc29a3, Slc2a1, Slc30a1, Slc30a9, Slc33a1, Slc33a2, Slc35a1, Slc35a3, Slc35b3, Slc35d2, Slc35e2, Slc35e3, Slc35g1, Slc35h1, Slc37a3,
Slc38a10, Slc38a2, Slc38a8, Slc39a13, Slc39a3, Slc39a6, Slc39a7, Slc39a8, Slc3a1, Slc40a1, Slc41a1, Slc44a1, Slc44a3, Slc45a4, Slc48a1, Slc49a4, Slc4a1ap, Slc4a2, Slc4a3, Slc4a4, Slc4a7, Slc52a3, Slc5a5, Slc66a3, Slc68a2,
Slc6a19, Slc6a20a, Slc6a21, Slc72a1, Slc75a1, Slc7a6, Slc7a6os, Slc8a2, Slc8b1, Slc9a1, Slc9a4, Slc9d1, Slco3a1, Slf1, Sltm, Slu7, Slx4, Slx4ip, Smad3, Smad5, Smad6, Smad7, Smap1, Smap2, Smarcal1,
Smarcc1, Smarcd1, Smarcd2, Smc1a, Smc5, Smdt1, Smg1, Smg5, Smg6, Smg7, Smg8, Smim10l1, Smim13, Smim14, Smim19, Smim29, Smim30, Smim8, Smndc1, Smo, Smox, Smpd2, Smpd4, Smtn, Smu1,
Smurf2, Smyd2, Smyd5, Snai1, Snap23, Snap29, Snap47, Snapc1, Snapc2, Snapc5, Snd1, Snrk, Snrnp200, Snrnp25, Snrpa1, Snrpb2, Snrpc, Snrpd1, Snrpd3, Snrpe, Snta1, Snw1, Snx1, Snx12, Snx14,
Snx15, Snx18, Snx19, Snx24, Snx25, Snx3, Snx8, Snx9, Soat1, Socs3, Socs4, Socs6, Sod2, Son, Sorbs2, Sorcs2, Sowahc, Sp1, Sp3, Sp4, Spa17, Spaca6, Spag4, Spag7, Spag9,
Spart, Spata17, Spata2, Spata7, Spats2, Spats2l, Spcs1, Spdl1, Specc1, Specc1l, Spg11, Sphk2, Spice1, Spink10, Spns1, Spns2, Spout1, Sppl2a, Spr, Spred1, Spred3, Sprtn, Spry2, Spryd3, Spsb1,
Spsb3, Spsb4, Sptbn1, Spty2d1, Sqor, Sqstm1, Srbd1, Src, Srcin1, Srebf1, Srebf2, Srek1ip1, Srfbp1, Sri, Srl, Srp19, Srp9, Srpk1, Srpra, Srprb, Srr, Srrm2, Srrm3, Srrt, Srsf11,
Srsf2, Srsf3, Srsf5, Ss18, Ss18l1, Ss18l2, Ssbp1, Ssh2, Ssh3, Ssna1, Ssrp1, Ssx2ip, St3gal2, St3gal3, St3gal4, St7l, Stag1, Stag2, Stambpl1, Stard10, Stard13, Stard3nl, Stard6, Stat3, Stat5a,
Stau2, Steap1, Stk16, Stk3, Stk4, Stoml1, Stoml2, Stox1, Strada, Strip2, Stt3b, Stx11, Stx16, Stx17, Stx18, Stx8, Stxbp1, Stxbp2, Stxbp3, Stxbp4, Stxbp5, Stxbp6, Styk1, Sucla2, Sufu,
Sugct, Sumf2, Sumo2, Supt3, Supt5, Supt7l, Supv3l1, Susd6, Suv39h2, Svbp, Svil, Svop, Swt1, Syn3, Syncrip, Syne2, Syngr1, Synj1, Synj2bp, Synrg, Syp, Sypl1, Syt11, Syt12, Syt8,
Szrd1, Szt2, Tab2, Tab3, Tacc3, Tada2a, Tada2b, Taf10, Taf11, Taf13, Taf1a, Taf1c, Taf1d, Taf4, Taf4b, Taf6, Taf6l, Taf7, Taf8, Taf9, Tagln2, Taldo1, Tamm41, Tanc1, Tanc2,
Tango2, Taok1, Tap2, Tapt1, Tarbp2, Tars2, Tars3, Tas1r1, Tasor2, Tatdn1, Tatdn3, Tax1bp1, Tbata, Tbc1d1, Tbc1d10a, Tbc1d13, Tbc1d16, Tbc1d19, Tbc1d2, Tbc1d20, Tbc1d25, Tbc1d2b, Tbc1d4, Tbc1d5, Tbc1d7,
Tbc1d8, Tbc1d9b, Tbcd, Tbl1x, Tbrg4, Tcaf1, Tcaf2, Tcf12, Tcf4, Tcf7, Tcf7l2, Tchp, Tcim, Tcirg1, Tcof1, Tcta, Tctn3, Tdrd7, Tedc1, Tef, Tefm, Telo2, Ten1, Tent2, Tent4a,
Tent4b, Tent5b, Tepsin, Terf2, Tes, Tesk1, Tesmin, Tet3, Tex10, Tex14, Tex2, Tex261, Tex264, Tex30, Tfb2m, Tfcp2l1, Tfdp2, Tfeb, Tfpt, Tfrc, Tgds, Tgfa, Tgfb1, Tgfb3, Tgfbr1,
Tgfbr3, Tgfbrap1, Tgif1, Tgm2, Tgs1, Thap3, Thap4, Them4, Them6, Thg1l, Thoc6, Thop1, Thra, Thrap3, Thtpa, Thumpd1, Thumpd2, Tia1, Ticam1, Tifa, Tigd2, Tigd3, Timm17a, Timm17b, Timm21,
Timm22, Timm23, Timmdc1, Timp3, Tiparp, Tirap, Tjp1, Tlcd1, Tlcd2, Tlcd3a, Tle3, Tle4, Tlk2, Tln1, Tlr3, Tm2d1, Tm2d2, Tm2d3, Tm7sf2, Tm7sf3, Tma16, Tmbim1, Tmbim4, Tmcc2, Tmco4,
Tmed1, Tmed2, Tmed3, Tmed4, Tmed5, Tmed7, Tmem101, Tmem106a, Tmem106c, Tmem109, Tmem11, Tmem116, Tmem117, Tmem120a, Tmem126a, Tmem132a, Tmem135, Tmem14a, Tmem150a, Tmem160, Tmem161a, Tmem163, Tmem167, Tmem168, Tmem170b,
Tmem176a, Tmem176b, Tmem179b, Tmem185b, Tmem191, Tmem192, Tmem198, Tmem201, Tmem216, Tmem219, Tmem220, Tmem222, Tmem223, Tmem230, Tmem234, Tmem237, Tmem242, Tmem248, Tmem25, Tmem256, Tmem258, Tmem259, Tmem260, Tmem266, Tmem270,
Tmem39a, Tmem39b, Tmem41b, Tmem42, Tmem43, Tmem44, Tmem51, Tmem60, Tmem62, Tmem63a, Tmem65, Tmem68, Tmem69, Tmem71, Tmem79, Tmem80, Tmem87a, Tmem94, Tmem9b, Tmtc3, Tmub1, Tmub2, Tmx3, Tmx4, Tnfaip2,
Tnfrsf12a, Tnfrsf1b, Tnfrsf21, Tnfrsf22, Tnip1, Tnip2, Tnks2, Tnnt1, Tnpo2, Tnpo3, Tnrc6c, Tns1, Tns2, Tns3, Tob1, Tob2, Tom1l2, Tomm22, Tomm34, Top1mt, Top3b, Topbp1, Tor1a, Tor1aip1, Tor1aip2,
Tor2a, Tox4, Tpd52l1, Tpgs1, Tph1, Tpk1, Tpm1, Tpm3, Tpmt, Tpr, Tpra1, Tpst1, Tra2a, Trabd, Traf3, Traf6, Traf7, Trafd1, Trak2, Tram1, Tram2, Trappc10, Trappc13, Trappc14, Trappc2b,
Trappc3, Trappc4, Trf, Trib1, Trib3, Trim2, Trim23, Trim27, Trim3, Trim34a, Trim41, Trim44, Trim56, Trim59, Trio, Triobp, Trip10, Trip12, Trip4, Trmo, Trmt1, Trmt10a, Trmt10c, Trmt13, Trmt1l,
Trmt44, Trmt6, Trmu, Trnt1, Troap, Trp53, Trp53bp1, Trp53i11, Trp53inp1, Trp53inp2, Trp53rkb, Trpc4ap, Trpm7, Trrap, Trub2, Tsc1, Tsc2, Tsc22d1, Tsen15, Tsen2, Tsen34, Tsfm, Tsg101, Tsga10, Tsku,
Tsn, Tsnax, Tspan12, Tspan33, Tspan9, Tssc4, Tssk6, Tst, Ttc1, Ttc14, Ttc19, Ttc21a, Ttc21b, Ttc32, Ttc39d, Ttc4, Ttc5, Ttc7, Ttc7b, Ttc8, Tti2, Ttl, Ttll13, Ttll3, Ttpal,
Tuba1a, Tuba1b, Tuba1c, Tubb2a, Tubb4b, Tube1, Tubgcp4, Tusc2, Tut7, Txn2, Txndc11, Txndc17, Txndc5, Txnip, Txnl1, Txnrd1, Txnrd2, Txnrd3, Tyms, Tyw1, Tyw3, Tyw5, Tzmp1, U2af2, U2surp,
Uap1, Uba1, Uba6, Ubald1, Ubap1, Ubb, Ube2a, Ube2b, Ube2d3, Ube2e3, Ube2f, Ube2g1, Ube2g2, Ube2h, Ube2i, Ube2j1, Ube2j2, Ube2k, Ube2m, Ube2n, Ube2q2, Ube2r2, Ube2s, Ube2v1, Ube2v2,
Ube2z, Ube3a, Ube3d, Ubiad1, Ubl3, Ubl5, Ubl7, Ubox5, Ubp1, Ubqln1, Ubqln2, Ubr4, Ubr7, Ubtd2, Ubxn1, Ubxn2b, Ubxn6, Ubxn7, Ucp2, Uevld, Ufl1, Ufsp2, Ugp2, Ugt2b34, Ulk1,
Ulk2, Unc119, Unc13a, Unc45a, Unc5b, Unc5c, Upf2, Upf3a, Upf3b, Upp2, Uqcc1, Uqcc2, Uqcr10, Uqcrfs1, Urgcp, Usb1, Use1, Usf1, Usp11, Usp12, Usp14, Usp15, Usp18, Usp19, Usp2,
Usp21, Usp25, Usp27x, Usp28, Usp30, Usp32, Usp35, Usp36, Usp37, Usp40, Usp42, Usp47, Usp53, Uspl1, Utp14b, Utp15, Utp25, Utp3, Uvssa, Uxs1, Vac14, Vamp4, Vamp5, Vamp8, Vangl1,
Vangl2, Vars1, Vasp, Vav2, Vav3, Vcan, Vcl, Vcpip1, Vcpkmt, Vdac1, Vdac2, Vdac3, Vegfc, Vezf1, Vgf, Vgll4, Vhl, Vma12, Vma21, Vmac, Vmp1, Vopp1, Vpreb1a, Vps13d, Vps18,
Vps25, Vps26b, Vps28, Vps33a, Vps35l, Vps36, Vps37a, Vps37d, Vps4b, Vps51, Vps52, Vps53, Vps72, Vps9d1, Vta1, Vti1a, Vti1b, Vwa7, Vwa8, Wars1, Wasf1, Washc1, Washc3, Washc4, Washc5,
Wbp2, Wdfy1, Wdhd1, Wdpcp, Wdr1, Wdr11, Wdr12, Wdr25, Wdr26, Wdr36, Wdr41, Wdr45, Wdr45b, Wdr48, Wdr55, Wdr6, Wdr7, Wdr70, Wdr72, Wdr73, Wdr74, Wdr75, Wdr77, Wdr83, Wdr83os,
Wdr91, Wdsub1, Wdtc1, Wee1, Wfdc3, Wfs1, Wif1, Wipi2, Wiz, Wrap53, Wrn, Wsb2, Wtap, Wwc2, Wwp2, Wwtr1, Xbp1, Xdh, Xiap, Xk, Xpc, Xpo1, Xpo6, Xpr1, Xrcc4,
Xrn1, Xtbd1, Xxylt1, Xylt2, Yae1d1, Yaf2, Yap1, Ybx1, Yeats2, Yif1a, Yipf1, Yju2, Ypel1, Ypel3, Ypel5, Yrdc, Ythdf2, Ythdf3, Ywhab, Ywhaq, Ywhaz, Zbed4, Zbtb10, Zbtb11, Zbtb14,
Zbtb18, Zbtb20, Zbtb22, Zbtb26, Zbtb33, Zbtb37, Zbtb39, Zbtb41, Zbtb44, Zbtb45, Zbtb46, Zbtb5, Zbtb6, Zbtb7a, Zbtb7b, Zbtb8os, Zc2hc1a, Zc3h12c, Zc3h15, Zc3h18, Zc3h4, Zc3hc1, Zcchc14, Zcchc4, Zcrb1,
Zdhhc13, Zdhhc16, Zdhhc18, Zdhhc2, Zdhhc20, Zdhhc21, Zdhhc5, Zdhhc6, Zeb1, Zeb2, Zer1, Zfand2b, Zfand4, Zfand5, Zfas1, Zfhx4, Zfp11, Zfp12, Zfp143, Zfp148, Zfp157, Zfp169, Zfp174, Zfp184, Zfp202,
Zfp207, Zfp219, Zfp229, Zfp236, Zfp248, Zfp26, Zfp260, Zfp263, Zfp266, Zfp275, Zfp276, Zfp28, Zfp280d, Zfp292, Zfp3, Zfp319, Zfp35, Zfp354a, Zfp36, Zfp365, Zfp382, Zfp386, Zfp397, Zfp398, Zfp408,
Zfp451, Zfp507, Zfp523, Zfp524, Zfp526, Zfp54, Zfp560, Zfp568, Zfp57, Zfp580, Zfp597, Zfp598, Zfp599, Zfp60, Zfp609, Zfp617, Zfp618, Zfp619, Zfp62, Zfp622, Zfp623, Zfp637, Zfp639, Zfp64, Zfp644,
Zfp646, Zfp652, Zfp653, Zfp655, Zfp661, Zfp668, Zfp672, Zfp687, Zfp69, Zfp696, Zfp704, Zfp715, Zfp719, Zfp738, Zfp74, Zfp740, Zfp747, Zfp748, Zfp760, Zfp763, Zfp768, Zfp770, Zfp784, Zfp786, Zfp788,
Zfp810, Zfp821, Zfp830, Zfp865, Zfp868, Zfp874b, Zfp9, Zfp90, Zfp942, Zfp946, Zfp948, Zfp952, Zfp959, Zfp963, Zfp975, Zfp994, Zfyve1, Zfyve16, Zfyve26, Zfyve27, Zfyve9, Zhx1, Zhx2, Zhx3, Zkscan1,
Zkscan17, Zkscan8, Zmat5, Zmiz1, Zmpste24, Zmym2, Zmym4, Zmym5, Zmynd11, Znfx1, Zng1, Znhit1, Znrf1, Znrf2, Znrf3, Zpr1, Zrsr2, Zscan12, Zscan21, Zscan25, Zscan26, Zscan29, Zswim6, Zswim7, Zswim8,
Zwilch, Zzef1, Zzz3
